PMC8034723-pone.0248984.s003.xlsx-PAAD-highELF4 Up Genes-Hugo Symbol
Homo sapiens, Enrichr library Rummagene signatures

Study: PMC8034723
Set type: gene sets mined from supplementary tables of open-access papers
Resource: https://rummagene.com/

Labelled up (128):
- MMP13 (matrix metallopeptidase 13)
- PRH2 (proline rich protein HaeIII subfamily 2)
- TRIM72 (tripartite motif containing 72)
- MAGEA11 (MAGE family member A11)
- MAGEB4 (MAGE family member B4)
- SSX3 (SSX family member 3)
- CLEC2D (C-type lectin domain family 2 member D)
- CIB4 (calcium and integrin binding family member 4)
- MAGEA10 (MAGE family member A10)
- DAZ2 (deleted in azoospermia 2)
- MS4A10 (membrane spanning 4-domains A10)
- MAGEA3 (MAGE family member A3)
- MEP1A (meprin A subunit alpha)
- BRINP3 (BMP/retinoic acid inducible neural specific 3)
- FABP2 (fatty acid binding protein 2)
- DAW1 (dynein assembly factor with WD repeats 1)
- MTTP (microsomal triglyceride transfer protein)
- VGLL2 (vestigial like family member 2)
- OBP2A (odorant binding protein 2A)
- PRH1 (proline rich protein HaeIII subfamily 1)
- PRB1 (proline rich protein BstNI subfamily 1)
- B4GALNT2 (beta-1,4-N-acetyl-galactosaminyltransferase 2 (SID blood group))
- CHST5 (carbohydrate sulfotransferase 5)
- MAGEA4 (MAGE family member A4)
- PAX7 (paired box 7)
- LHX8 (LIM homeobox 8)
- CD209 (CD209 molecule)
- MYL1 (myosin light chain 1)
- TPSG1 (tryptase gamma 1)
- SSX2B (SSX family member 2B)
- MAGEA8 (MAGE family member A8)
- MAGEA9 (MAGE family member A9)
- ITLN1 (intelectin 1)
- MAGEA9B (MAGE family member A9B)
- PRB3 (proline rich protein BstNI subfamily 3)
- TMPRSS11D (transmembrane serine protease 11D)
- HORMAD1 (HORMA domain containing 1)
- MAGEA2B (MAGE family member A2B)
- DPPA2 (developmental pluripotency associated 2)
- TMPRSS15 (transmembrane serine protease 15)
- ALPP (alkaline phosphatase, placental)
- MUC2 (mucin 2, oligomeric mucus/gel-forming)
- ALPG (alkaline phosphatase, germ cell)
- CLCA4 (chloride channel accessory 4)
- MYL2 (myosin light chain 2)
- CDX1 (caudal type homeobox 1)
- CLCA1 (chloride channel accessory 1)
- SERPINA9 (serpin family A member 9)
- CYP2B6 (cytochrome P450 family 2 subfamily B member 6)
- PRB2 (proline rich protein BstNI subfamily 2)
- KLK15 (kallikrein related peptidase 15)
- OBP2B (odorant binding protein 2B)
- MAGEB1 (MAGE family member B1)
- SSX4B (SSX family member 4B)
- SSX5 (SSX family member 5)
- SSX4 (SSX family member 4)
- PRSS41 (serine protease 41)
- DAZ4 (deleted in azoospermia 4)
- EPGN (epithelial mitogen)
- SSX2 (SSX family member 2)
- CCL25 (C-C motif chemokine ligand 25)
- PPBP (pro-platelet basic protein)
- DAZ1 (deleted in azoospermia 1)
- S100A7A (S100 calcium binding protein A7A)
- ISX (intestine specific homeobox)
- SPINK4 (serine peptidase inhibitor Kazal type 4)
- FCAMR (Fc alpha and mu receptor)
- MAGEA2 (MAGE family member A2)
- TRIM34 (tripartite motif containing 34)
- SLC26A3 (solute carrier family 26 member 3)
- RETNLB (resistin like beta)
- NXPE4 (neurexophilin and PC-esterase domain family member 4)
- RBP2 (retinol binding protein 2)
- TG (thyroglobulin)
- TAAR1 (trace amine associated receptor 1)
- S100A7 (S100 calcium binding protein A7)
- ESX1 (ESX homeobox 1)
- BEST2 (bestrophin 2)
- GIP (gastric inhibitory polypeptide)
- CYP4F22 (cytochrome P450 family 4 subfamily F member 22)
- TBX10 (T-box transcription factor 10)
- SSX7 (SSX family member 7)
- SSX9P (SSX family member 9, pseudogene)
- MT4 (metallothionein 4)
- CCDC60 (coiled-coil domain containing 60)
- FEZF1 (FEZ family zinc finger 1)
- ASIC5 (acid sensing ion channel subunit family member 5)
- MAGEA6 (MAGE family member A6)
- REP15 (RAB15 effector protein)
- ALPI (alkaline phosphatase, intestinal)
- S100A7P3 (S100 calcium binding protein A7 pseudogene 3)
- DAZ3 (deleted in azoospermia 3)
- LCN15 (lipocalin 15)
- STRA8 (stimulated by retinoic acid 8)
- HOXC12 (homeobox C12)
- CHST6 (carbohydrate sulfotransferase 6)
- NXPE2 (neurexophilin and PC-esterase domain family member 2)
- MAGEA12 (MAGE family member A12)
- SLC18A1 (solute carrier family 18 member A1)
- ITLN2 (intelectin 2)
- ATOH1 (atonal bHLH transcription factor 1)
- MAGEB2 (MAGE family member B2)
- SSX1 (SSX family member 1)
- SI (sucrase-isomaltase)
- KRT20 (keratin 20)
- TEX101 (testis expressed 101)
- REG4 (regenerating family member 4)
- TGM4 (transglutaminase 4)
- DAZL (deleted in azoospermia like)
- PLA2G12B (phospholipase A2 group XIIB)
- PADI3 (peptidyl arginine deiminase 3)
- SRD5A2 (steroid 5 alpha-reductase 2)
- RANBP2 (RAN binding protein 2)
- SSX8P (SSX family member 8, pseudogene)
- LIPF (lipase F, gastric type)
- GPA33 (glycoprotein A33)
- MAGEA1 (MAGE family member A1)
- SSX6P (SSX family member 6, pseudogene)
- DEFA5 (defensin alpha 5)
- CCL24 (C-C motif chemokine ligand 24)
- KLK12 (kallikrein related peptidase 12)
- MUC21 (mucin 21, cell surface associated)
- LRRC26 (leucine rich repeat containing 26)
- MAGEC2 (MAGE family member C2)
- FAM151A (family with sequence similarity 151 member A)
- CALML3 (calmodulin like 3)
- EVX1 (even-skipped homeobox 1)
- PRB4 (proline rich protein BstNI subfamily 4)
